# TMEM164

Organism: Homo sapiens
Source: miEAA, NPInter mature

microRNAs (2):
- hsa-miR-423-5p
- hsa-miR-127-5p
